Phenotype: regulation of odontogenesis
Species: Danio rerio
Database: ZFIN single-gene phenotypes, by affected structure or process
Description: Any process that modulates the frequency, rate or extent of the formation and development of a tooth or teeth.
Identifier: GO:0042481
Synonyms: regulation of tooth development
Parent terms: is a regulation of animal organ morphogenesis
Regulates: regulates odontogenesis
Aspect: biological process

Genes whose perturbation gives this phenotype (1):
- vps4b (vacuolar protein sorting 4 homolog B): (disrupted) AB + MO1-vps4b ZDB-PUB-160602-12; (disrupted) AB + MO2-vps4b ZDB-PUB-160602-12
